basal plasma membrane
Danio rerio, Gene Ontology annotations

The region of the plasma membrane located at the basal end of the cell. Often used in reference to animal polarized epithelial membranes, where the basal membrane is the part attached to the extracellular matrix, or in plant cells, where the basal membrane is defined with respect to the zygotic axis.

Identifier: GO:0009925
Parent terms: is a plasma membrane region; part of basal part of cell
Child terms with annotated genes: basolateral plasma membrane (97)
Aspect: cellular component
Evidence codes: EXP inferred from experiment; IBA biological aspect of ancestor; IEA electronic annotation; ISS sequence or structural similarity

Genes annotated directly (7):
- abcc10 (ATP binding cassette subfamily C member 10): located in, IEA
- cse1l (chromosome segregation 1 like): located in, EXP PMID:20933420; IEA
- erbb3a (erb-b2 receptor tyrosine kinase 3a): is active in, IBA
- oatx (organic anion transporter X): located in, IEA
- si:ch73-383l1.1 (si:ch73-383l1.1): is active in, IBA
- slc22a6l (solute carrier family 22 member 6, like): located in, ISS; IEA
- slc22a7b.3 (solute carrier family 22 member 7b, tandem duplicate 3): located in, IEA

Further genes annotated to more specific terms (95):
epcam, abcc12, cftr, slc2a1b, dstyk, slc16a8, slc16a5a, zgc:165507, si:ch1073-513e17.1, cd44a, slc5a3b, slco3a1b, lin7b, slc29a4a, slc4a10a, slc7a8a, bsnd, anxa1a, abcc4, slc4a4b, slco1d1, si:dkey-202g17.3, slc39a14, aqp4, abcc6a,
alpk2, kcnq1.1, pkd2, slc29a1b, slc4a8, slc19a1, slc16a6b, slc16a1b, scrib, palm1a, slc4a4a, slc4a7, slc3a2a, plpp3, si:dkey-118k5.3, tomt, otofa, erbin, slc10a1, rhbg, si:ch211-132f19.7, slc16a7, c5ar1, slc51a, slc31a1,
slc43a2b, aqp10b, slc4a5a, slc9a1a, slco1f2, dlg1b, slc17a5, slco1f4, slc39a5, lin7a, slco5a1a, dlg1a, slc29a2, palm1b, slc16a12b, slc4a10b, slco3a1a, slc7a8b, otofb, llgl1, lrrc7, wu:fb13g09, slc5a3a, slc4a5b, slc40a1,
slc2a3a, slc46a1, cxadr, si:dkey-206f10.1, gper1, slc16a12a, slc16a10, slc16a3a, abcc3, slc16a6a, bsg, ctbp2l, slc41a1, kcnq1.2, nod1, slc12a2, abcc6b.2, slc4a2a, pdzd11, cd44b
